# RO3208546-000

Organism: Homo sapiens
Source: Probes & Drugs

Targets (21):
- AAK1 (AP2 associated kinase 1): inhibitor; biochemical pActivity 5.88
- CDK7 (cyclin dependent kinase 7): inhibitor; biochemical pActivity 6.11
- CLK1 (CDC like kinase 1): inhibitor; biochemical pActivity 5.82
- EPHA4 (EPH receptor A4): inhibitor; biochemical pActivity 5.82
- EPHA5 (EPH receptor A5): inhibitor; biochemical pActivity 5.95
- EPHB2 (EPH receptor B2): inhibitor; biochemical pActivity 6.08
- EPHB4 (EPH receptor B4): inhibitor; biochemical pActivity 6.38
- ERCC2 (ERCC excision repair 2, TFIIH core complex helicase subunit): inhibitor; biochemical pActivity 6.25
- FER (FER tyrosine kinase): inhibitor; biochemical pActivity 6.23
- GAK (cyclin G associated kinase): inhibitor; biochemical pActivity 6.05
- GSK3A (glycogen synthase kinase 3 alpha): inhibitor; biochemical pActivity 6.31
- GSK3B (glycogen synthase kinase 3 beta): inhibitor; biochemical pActivity 6.11
- MTOR (mechanistic target of rapamycin kinase): inhibitor; biochemical pActivity 6.14
- PRKAG1 (protein kinase AMP-activated non-catalytic subunit gamma 1): inhibitor; biochemical pActivity 6.06
- PRKAG2 (protein kinase AMP-activated non-catalytic subunit gamma 2): inhibitor; biochemical pActivity 6.01
- PSMC3 (proteasome 26S subunit, ATPase 3): inhibitor; biochemical pActivity 5.68
- PTK2 (protein tyrosine kinase 2): inhibitor; biochemical pActivity 6.04
- PTK2B (protein tyrosine kinase 2 beta): inhibitor; biochemical pActivity 6.0
- RPS6KA6 (ribosomal protein S6 kinase A6): inhibitor; biochemical pActivity 6.2
- TNK1 (tyrosine kinase non receptor 1): inhibitor; biochemical pActivity 7.5
- TNK2 (tyrosine kinase non receptor 2): inhibitor; biochemical pActivity 6.37
